Transcription factor: NANOG (Nanog homeobox)
Species: Homo sapiens
Database: ChEA3 tissue library, colon
Content: genes co-expressed with the factor in samples of this tissue

Co-expressed genes (300):
SSTR2, HNRNPA1P54, ZNF382, MCF2L2, SAG, CACNA1A, CCDC122, PGBD4, WTIP, FAM228B, CFAP251, CYB5R5, ZNF445, KIAA2012, ZNF26, CFAP74, RP11-307A17.2, HTN1, ZSCAN30, SLC35E3, INTU, KLRD1, ZNF774, CLN5, CFAP107,
MYLK3, TCF23, GALR1, PKD1L2, TMEM213, KYNU, MTO1, RP11-74M13.4, ZNF891, ZBTB8B, KIF6, CCDC144A, LDHAL6CP, ZNF383, C2orf81, TRIM73, KCNB1, CYP4F8, TTC7B, RHD, RP11-169L17.3, KIR3DX1, CCDC30, ZNF667, TRMT9B,
TOGARAM2, MORN3, OLA1P3, FAM227A, USP8, CACNG8, PLEKHD1, MTRFR, TMEM78, SCD5, RPS6KA5, KCNA7, SFXN2, SHISA9, ADGRD2, RP5-1000K24.2, ZNF562, RIPPLY3, TSPAN10, ASB3, FRRS1L, SLC1A6, RP11-58E21.1, SEC14L6, NPFFR1,
TCTN1, FAM241A, YWHAQP5, SLC36A2, CA5B, TMEM192, ADAM32, CCDC125, ZNF527, UNC80, C2orf92, CYP1A2, CFAP69, FAM153CP, SRD5A1, ZNF426, PCDHA4, ZYG11A, FGF13, CRX, FAM221A, SLC19A4P, AP002962.1, CIMIP5, ARHGAP28,
ZNF726, WDPCP, MLANA, ZFP42, CCL16, AP006285.1, AP006285.2, ZNF713, RBM22P2, ZNF793, CFAP221, MAGI2, ATXN3, STK33, CFAP92, OPA3, ST8SIA5, CTCFL, TERB1, RILPL1, CYP46A1, DMC1, GRM6, AL023806.1, SLC4A8,
CHST12, OR7D2, ZDHHC15, MGAT4C, EFCAB12, RP11-586D19.1, FBXO15, RP11-77H9.1, WHAMMP3, ZNF554, ZNF670-ZNF695, SLFN12L, ACBD7, SLC7A14, TCAF2, CTD-2554C21.2, LCLAT1, GLB1L3, ZNF99, OPRM1, AC008072.1, ZNF826P, SPTLC3, EPPIN, FTO,
NOS2P3, CRPPA, GTF2IP7, ZNF471, C8orf34, ZNF333, FRK, WDR31, HELB, VWA5B1, ERVW-1, ASPA, PPIAL4G, MYCBPAP, CCDC38, EFCAB6, AP4S1, PINLYP, MIPOL1, CEP43, SLITRK5, OLAH, ZNF850, RPAP2, SCRG1,
NEGR1, CACNB4, ZNF8, TMEM116, ZC3H11D, CTB-167G5.6, CFAP97D1, SCAND2P, ZNF829, ZNF716, AP003068.18, CNDP1, RP11-624J6.2, ADAMTS16, ZNF788P, ZNF506, FBXO48, DRC8, PLEKHA5, AKR1B15, AP1M1, KRTAP9-6, CEACAM22P, MAS1, PPP5D1P,
TPTE2P2, TNFRSF9, SPATA6L, EYS, KCNV1, FBXW12, ORAI2, TMPRSS11B, WHAMMP2, CATSPERG, PLA2G2C, DENND2C, RP11-111M22.2, CSMD3, IZUMO1, ZKSCAN3, AC110926.4, CYP3A43, POTEC, CYSLTR1, PNLIPRP1, DRAXIN, TIGD1, CA6, SLC36A3,
SVOP, ORC4, RGSL1, P2RX5-TAX1BP3, FAM186A, RP11-484L7.2, ZNF419, A2ML1, SV2B, NPAP1, NME7, ZBTB8A, ZNF780A, XRCC2, GPR137C, TMC2, ZNF765, ZNF675, ZFP14, PDE11A, HINFP, ZFP82, MORC4, CNR2, ZNF431,
UNC13C, TRIM72, BEND2, NEDD4, IQCF3, NTRK3, ANKRD20A19P, CA5A, HTN3, TRAPPC3L, AACS, TTC34, NKAP, TMEM212, CCDC169, KCNG4, ZNF493, FAM221B, PAAF1, ZNF37BP, L2HGDH, ZNF385C, POU5F2, TPH2, ATP5F1AP10,
TNR, SLC16A10, SLC27A5, PCDH15, ZNF101, PARP15, RAD51D, DNAL1, ACOXL, GADL1, GCSAML, ZNF268, ZNF480, FOXL2NB, CSPG4P12, SLC24A2, NXNL2, PXMP4, PATE4, CCDC144BP, EFCAB3, SLC4A5, FAM47E, LYRM4, AC008132.13
